Organism: Schizosaccharomyces pombe
Source: Gene Ontology annotations
Aspect: molecular function
Evidence codes: EXP inferred from experiment

Genes annotated directly (1):
- ptc4: enables, EXP (has input sty1; part of cellular response to oxidative stress) PMID:22139357

Further genes annotated to more specific terms (5):
pmp1, ptc1, ptc3, pyp1, pyp2

GO term: MAP kinase phosphatase activity
Catalysis of the reaction: a phosphorylated MAP kinase + H2O = a MAP kinase + phosphate.
Identifier: GO:0033549
Synonyms: MAPK phosphatase activity
Parent terms: is a phosphoprotein phosphatase activity
Child terms with annotated genes: MAP kinase tyrosine/serine/threonine phosphatase activity (1); MAP kinase tyrosine phosphatase activity (3); MAP kinase serine/threonine phosphatase activity (2)
